# Tbx4 (T-box 4)

Organism: Mus musculus
Source: TFLink, small-scale evidence

Targets (1):
- Shox2 (SHOX homeobox 2): inferred by curator [TRRUST]; PMID 24347445, 29087512
